# nuclear rna-directed rna polymerase complex

Organism: Homo sapiens
Source: Harmonizome dataset COMPARTMENTS Text-mining Protein Localization Evidence Scores
Set type: cellular component
Association: protein-cellular component associations from automated text-mining of biomedical literature
Measurement: association by text-mining

A complex required for RNAi mediated heterochromatin assembly. In S. pombe this contains RNA-directed RNA polymerase, a putative helicase and a protein containing a pap25 associated domain. (Gene Ontology, GO_0031380)

Genes (9):
DICER1 PEPD APPL1 PTER PIWIL1 RNASEH2A DDX19B TERT LDLR
